Transcription factor: ZNF574 (zinc finger protein 574)
Species: Homo sapiens
Database: ChEA3 tissue library, breast
Content: genes co-expressed with the factor in samples of this tissue

Co-expressed genes (300):
KAT5, GAS2L1, MAF1, AXIN1, TMEM198, TNK1, SLC4A3, SLC66A2, RP11-106M3.2, PLEKHG5, EXOSC4, GS1-466O4.3, THRA, ST6GALNAC6, IZUMO4, IGLVIVOR22-2, PVALEF, UNC93B8, AC008694.3, DUX4L37, RP11-211N8.6, STK25P1, RCC2P8, NANOGP7, KRT8P27,
RP11-81A22.5, CTD-3187F8.12, RP11-552O4.2, PRSS46P, AC068042.1, FDPSP8, OR10AH1P, HMGN2P28, RP11-174E22.2, ATP5PBP6, RP1-48J14.1, CCT8L2, CTD-2533K21.2, OR6K6, RP11-541H12.1, RP11-66N11.6, NT5C1A, AC009892.2, RP11-815I9.3, LL22NC03-22A12.9, OR4C3, KRTAP9-7, RP11-560A7.1, RP11-339B21.8, GU182352.1,
RP11-182E14.1, RP11-166N6.1, VPS16, CICP5, SOCS2P1, NALF2, RESP18, RP11-314N2.2, TRPC7, PPP2R3B, AC005255.5, HAUS8P1, RP11-452D2.1, CTC-425K20.1, AC008746.10, RPL23AP14, RP13-254B10.1, CT47A6, RP11-162O12.1, UNC93B2, GS1-124K5.9, RRP9, RP11-12P19.2, CEACAM21, KRT8P42,
WIZP1, BECN2, RP11-312J18.7, SYN2, AC005034.2, RP11-192B18.1, MTCYBP19, DUX4L17, OR3A3, OR6Q1, B3GNT6, SDCBP2P1, ST13P11, FKBP4P2, DUX4L27, SOAT2, AC016700.4, DUX4L26, AC093724.2, RP11-196G18.1, LL22NC03-48A11.14, AC139143.2, REN, RP11-486E2.1, ACE3P,
IGLV2-28, RP11-235P11.1, CCER1, ATP6V0CP1, RP11-591L14.1, GFRA3, ATG14, H2BW2, RP11-147K6.1, UGT1A13P, AMMECR1LP1, RP11-26C10.1, CCT8L1P, MTND6P19, KRT78, ZNF362, TSNARE1, BEND5, CABP2, PRDX2P1, RP13-177J6.3, ST7L, NOC4L, KRTAP6-1, AC027612.1,
CICP26, SPAG11A, KY, OR4C45, SLC22A13, KRT18P50, HLA-DQB3, CTC-339O9.2, HMGN1P32, CIMAP1D, RP1-102E24.6, RP11-568G11.5, AARS1P1, ASPG, CLCNKB, SLC27A3, DLGAP3, OR52H1, RPS4XP1, BICD1P1, OR51F1, SLC25A3P1, TMED10P2, GALR2, COX15,
RPL36AP39, RP11-188C12.2, TEX22, OR13E1P, RGS8, RP11-820I16.2, RP11-335L23.2, RP11-46A10.6, ZNF513, RP3-431P23.2, LIN28AP2, RP11-718M20.5, RP11-478C6.1, RP11-281P11.1, CEACAM16, RP1-52J10.9, ECM1P1, NOP56P2, SLC31A1P1, PPIAP13, RP11-322N21.2, FBXO10, TRPC3, RBM22P5, RP11-76N22.1,
JAKMIP2, RP11-231I13.2, BOLL, CA10, HINT2P1, RP11-40A7.2, RPL7L1P11, IRF2BP1, PTGES2, OR6B1, GSTO3P, RP11-30M20.1, RHBDD3, KRI1, CCIN, WBP1LP7, OR3A2, MYLK2, MKRN2OS, OR4A15, VSTM5, DUX4L35, TRAPPC14, EFCAB14P1, MBOAT4,
KB-1517D11.2, CLDN17, SLC25A6P5, OR9G1, RP11-481L19.2, RP11-872D17.8, MAPKAPK2, RP11-626I20.1, FER1L5, PLEKHG6, FGFR3P1, AC092610.12, C1QL1P1, ELOCP24, MOSPD3, RP11-309L24.6, GNB1L, RP11-501H19.2, CTD-3051L14.14, ADRB3, EFNB3, GAPDHP44, RSBN1, CPXM1, KIF25,
NR2E3, PSMC1P3, RFX1, RP11-51E20.1, PRRT1, CTA-268H5.9, USP17L4, AMN, MYL6BP1, RP11-270M14.1, RP11-291C6.1, PCIF1, ZNF777, RP11-88I21.1, PAK4, OR11I1P, KRT8P31, RP11-80F22.8, ABHD17AP8, RP11-90D4.4, PIM1, CACNA2D2, RPS3AP50, RP3-461F17.2, KIAA0586,
TBL3, GXYLT1P4, COASY, ULK4P2, DNAAF8, YPEL5P1, CH507-254M2.5, USP49, OR4C10P, FAM166AP4, GNL2P1, EXOC7P1, ATG2A, TRIM7, ADCY7, AC091813.2, KLHL25, HTR3A, POLRMT, AC103563.7, CIC, ZNF628, RP11-692E14.1, TRIM51FP, TRAV20,
KRT33B, AC008268.2, MAP1S, PRSS30P, PSMC1P6, ADGRA1, C5orf52, NTF3, PHF2P2, ZSCAN5C, CAMSAP3, RAB3IL1, SCTR, PIP5K1C, SCAF1, WI2-2118C23.2, CATIP, CAV3, OR2AI1P, CTAG1B, RP5-837I24.1, RP11-1081L13.5, ZNF865, ARMC5, RP11-390F4.2
